Organism: Homo sapiens
Source: miEAA, GO Annotations indirect mature

microRNAs (399):
hsa-let-7a-5p, hsa-let-7b-5p, hsa-let-7d-5p, hsa-miR-1-3p, hsa-miR-100-3p, hsa-miR-100-5p, hsa-miR-103a-3p, hsa-miR-107, hsa-miR-10a-5p, hsa-miR-10b-5p, hsa-miR-1184, hsa-miR-1205, hsa-miR-1224-5p, hsa-miR-1225-5p, hsa-miR-1226-3p, hsa-miR-1226-5p, hsa-miR-1228-3p, hsa-miR-1229-3p, hsa-miR-1229-5p, hsa-miR-1236-3p, hsa-miR-1238-5p, hsa-miR-124-3p, hsa-miR-1252-3p, hsa-miR-1252-5p, hsa-miR-1253,
hsa-miR-1255a, hsa-miR-1255b-5p, hsa-miR-125a-3p, hsa-miR-125a-5p, hsa-miR-125b-5p, hsa-miR-1261, hsa-miR-1276, hsa-miR-1277-5p, hsa-miR-1283, hsa-miR-1290, hsa-miR-1293, hsa-miR-1303, hsa-miR-1305, hsa-miR-1322, hsa-miR-1323, hsa-miR-133a-3p, hsa-miR-133b, hsa-miR-1343-5p, hsa-miR-136-5p, hsa-miR-140-5p, hsa-miR-141-5p, hsa-miR-144-3p, hsa-miR-146a-3p, hsa-miR-148b-3p, hsa-miR-149-5p,
hsa-miR-151a-3p, hsa-miR-155-5p, hsa-miR-1587, hsa-miR-15a-5p, hsa-miR-15b-5p, hsa-miR-16-5p, hsa-miR-17-3p, hsa-miR-181a-5p, hsa-miR-181b-5p, hsa-miR-181c-5p, hsa-miR-181d-5p, hsa-miR-183-5p, hsa-miR-186-5p, hsa-miR-190a-3p, hsa-miR-1911-3p, hsa-miR-1914-3p, hsa-miR-192-5p, hsa-miR-193b-3p, hsa-miR-195-5p, hsa-miR-196a-5p, hsa-miR-19a-3p, hsa-miR-19b-3p, hsa-miR-200b-3p, hsa-miR-200c-3p, hsa-miR-2054,
hsa-miR-206, hsa-miR-208a-3p, hsa-miR-208b-3p, hsa-miR-21-5p, hsa-miR-214-3p, hsa-miR-215-5p, hsa-miR-218-5p, hsa-miR-22-3p, hsa-miR-221-3p, hsa-miR-23a-3p, hsa-miR-24-3p, hsa-miR-2467-3p, hsa-miR-26a-5p, hsa-miR-26b-5p, hsa-miR-27a-3p, hsa-miR-27b-3p, hsa-miR-299-3p, hsa-miR-299-5p, hsa-miR-29a-3p, hsa-miR-29b-2-5p, hsa-miR-29b-3p, hsa-miR-29c-3p, hsa-miR-302b-3p, hsa-miR-3064-5p, hsa-miR-3074-3p,
hsa-miR-30a-5p, hsa-miR-30b-5p, hsa-miR-30c-5p, hsa-miR-30d-5p, hsa-miR-30e-5p, hsa-miR-3121-5p, hsa-miR-3133, hsa-miR-3136-3p, hsa-miR-3140-3p, hsa-miR-3141, hsa-miR-3147, hsa-miR-3149, hsa-miR-3150a-3p, hsa-miR-3151-5p, hsa-miR-3154, hsa-miR-3158-5p, hsa-miR-3163, hsa-miR-3165, hsa-miR-3167, hsa-miR-3175, hsa-miR-3179, hsa-miR-3180, hsa-miR-3180-3p, hsa-miR-3184-5p, hsa-miR-3191-5p,
hsa-miR-3196, hsa-miR-320a-3p, hsa-miR-330-3p, hsa-miR-335-5p, hsa-miR-338-3p, hsa-miR-33a-3p, hsa-miR-340-3p, hsa-miR-340-5p, hsa-miR-34a-3p, hsa-miR-34a-5p, hsa-miR-3606-3p, hsa-miR-3613-3p, hsa-miR-3613-5p, hsa-miR-3616-3p, hsa-miR-3619-5p, hsa-miR-3620-5p, hsa-miR-363-5p, hsa-miR-3646, hsa-miR-3658, hsa-miR-3660, hsa-miR-3662, hsa-miR-3665, hsa-miR-3667-3p, hsa-miR-3671, hsa-miR-3678-3p,
hsa-miR-3684, hsa-miR-3689d, hsa-miR-369-3p, hsa-miR-371a-5p, hsa-miR-371b-5p, hsa-miR-372-5p, hsa-miR-373-5p, hsa-miR-374a-5p, hsa-miR-374b-5p, hsa-miR-374c-5p, hsa-miR-378a-3p, hsa-miR-379-3p, hsa-miR-380-3p, hsa-miR-381-3p, hsa-miR-382-5p, hsa-miR-3909, hsa-miR-3921, hsa-miR-3940-5p, hsa-miR-409-3p, hsa-miR-410-3p, hsa-miR-411-3p, hsa-miR-423-3p, hsa-miR-423-5p, hsa-miR-424-5p, hsa-miR-425-5p,
hsa-miR-4251, hsa-miR-4259, hsa-miR-4261, hsa-miR-4282, hsa-miR-4284, hsa-miR-4287, hsa-miR-4291, hsa-miR-4307, hsa-miR-4310, hsa-miR-4329, hsa-miR-4422, hsa-miR-4432, hsa-miR-4437, hsa-miR-4453, hsa-miR-4469, hsa-miR-4476, hsa-miR-4477b, hsa-miR-4481, hsa-miR-4483, hsa-miR-4495, hsa-miR-4499, hsa-miR-4502, hsa-miR-4507, hsa-miR-4509, hsa-miR-4526,
hsa-miR-4527, hsa-miR-4533, hsa-miR-4535, hsa-miR-4536-5p, hsa-miR-4537, hsa-miR-4538, hsa-miR-4643, hsa-miR-4653-5p, hsa-miR-4661-3p, hsa-miR-4667-3p, hsa-miR-4667-5p, hsa-miR-4670-3p, hsa-miR-4674, hsa-miR-4685-3p, hsa-miR-4686, hsa-miR-4690-5p, hsa-miR-4693-3p, hsa-miR-4698, hsa-miR-4700-5p, hsa-miR-4709-3p, hsa-miR-4710, hsa-miR-4712-3p, hsa-miR-4717-3p, hsa-miR-4721, hsa-miR-4733-3p,
hsa-miR-4744, hsa-miR-4745-5p, hsa-miR-4751, hsa-miR-4753-3p, hsa-miR-4753-5p, hsa-miR-4756-3p, hsa-miR-4758-5p, hsa-miR-4766-5p, hsa-miR-4768-5p, hsa-miR-4776-5p, hsa-miR-4794, hsa-miR-4798-5p, hsa-miR-4802-3p, hsa-miR-484, hsa-miR-485-3p, hsa-miR-486-3p, hsa-miR-487a-5p, hsa-miR-487b-5p, hsa-miR-490-5p, hsa-miR-493-5p, hsa-miR-495-5p, hsa-miR-497-5p, hsa-miR-4999-3p, hsa-miR-499a-5p, hsa-miR-5004-3p,
hsa-miR-5004-5p, hsa-miR-5011-5p, hsa-miR-503-3p, hsa-miR-504-5p, hsa-miR-505-5p, hsa-miR-5088-3p, hsa-miR-513a-3p, hsa-miR-513c-3p, hsa-miR-5191, hsa-miR-5194, hsa-miR-5197-3p, hsa-miR-520d-5p, hsa-miR-520f-5p, hsa-miR-524-5p, hsa-miR-539-3p, hsa-miR-539-5p, hsa-miR-543, hsa-miR-548aa, hsa-miR-548ac, hsa-miR-548ae-3p, hsa-miR-548ah-3p, hsa-miR-548aj-3p, hsa-miR-548am-3p, hsa-miR-548ao-5p, hsa-miR-548ap-3p,
hsa-miR-548aq-3p, hsa-miR-548as-3p, hsa-miR-548at-3p, hsa-miR-548av-3p, hsa-miR-548ax, hsa-miR-548ay-3p, hsa-miR-548bb-3p, hsa-miR-548d-3p, hsa-miR-548g-3p, hsa-miR-548h-3p, hsa-miR-548j-3p, hsa-miR-548m, hsa-miR-548t-3p, hsa-miR-548x-3p, hsa-miR-548z, hsa-miR-5571-5p, hsa-miR-5581-3p, hsa-miR-5587-5p, hsa-miR-559, hsa-miR-567, hsa-miR-5682, hsa-miR-5692a, hsa-miR-5692b, hsa-miR-5692c, hsa-miR-5693,
hsa-miR-585-5p, hsa-miR-587, hsa-miR-6079, hsa-miR-6134, hsa-miR-615-3p, hsa-miR-616-5p, hsa-miR-629-5p, hsa-miR-634, hsa-miR-642a-3p, hsa-miR-642b-3p, hsa-miR-6503-5p, hsa-miR-6504-5p, hsa-miR-6515-3p, hsa-miR-652-3p, hsa-miR-655-3p, hsa-miR-657, hsa-miR-659-3p, hsa-miR-661, hsa-miR-664a-5p, hsa-miR-671-5p, hsa-miR-6719-3p, hsa-miR-6728-3p, hsa-miR-6730-3p, hsa-miR-6732-3p, hsa-miR-6734-5p,
hsa-miR-6738-5p, hsa-miR-6740-5p, hsa-miR-6744-5p, hsa-miR-6745, hsa-miR-6748-5p, hsa-miR-675-5p, hsa-miR-6756-5p, hsa-miR-6759-5p, hsa-miR-6761-5p, hsa-miR-6763-5p, hsa-miR-6766-5p, hsa-miR-6768-3p, hsa-miR-6770-5p, hsa-miR-6783-5p, hsa-miR-6793-5p, hsa-miR-6799-5p, hsa-miR-6809-3p, hsa-miR-6816-5p, hsa-miR-6817-3p, hsa-miR-6822-3p, hsa-miR-6824-5p, hsa-miR-6825-5p, hsa-miR-6827-3p, hsa-miR-6828-5p, hsa-miR-6833-3p,
hsa-miR-6835-3p, hsa-miR-6838-5p, hsa-miR-6839-3p, hsa-miR-6851-5p, hsa-miR-6865-3p, hsa-miR-6866-5p, hsa-miR-6867-3p, hsa-miR-6873-3p, hsa-miR-6876-5p, hsa-miR-6880-5p, hsa-miR-6882-5p, hsa-miR-6885-3p, hsa-miR-7-5p, hsa-miR-7106-5p, hsa-miR-7110-3p, hsa-miR-7113-3p, hsa-miR-7155-3p, hsa-miR-7157-5p, hsa-miR-760, hsa-miR-761, hsa-miR-765, hsa-miR-766-5p, hsa-miR-7844-5p, hsa-miR-7847-3p, hsa-miR-7855-5p,
hsa-miR-7856-5p, hsa-miR-7977, hsa-miR-8057, hsa-miR-8060, hsa-miR-8063, hsa-miR-8071, hsa-miR-8087, hsa-miR-8088, hsa-miR-8089, hsa-miR-875-3p, hsa-miR-876-3p, hsa-miR-876-5p, hsa-miR-877-5p, hsa-miR-9-5p, hsa-miR-922, hsa-miR-92a-1-5p, hsa-miR-92a-2-5p, hsa-miR-92a-3p, hsa-miR-92b-3p, hsa-miR-93-5p, hsa-miR-939-5p, hsa-miR-942-5p, hsa-miR-96-5p, hsa-miR-98-5p

microRNA set: epigenetic regulation of gene expression (GO:0040029)
